HAUS2 (Homo sapiens): relations recorded in MSigDB transcription factor motif sets

HAUS2 has its expression controlled by ATF3; NFE2L1; PAX4; VSX1.